Organism: Homo sapiens
Source: Human Phenotype Ontology gene annotations

Genes with this phenotype in their diseases (1):
- UBA1 (ubiquitin like modifier activating enzyme 1): VEXAS syndrome (OMIM:301054, 16/25)

Phenotype: Chondritis of pinna
Inflammation of the cartilage of the external ear.
Identifier: HP:0200047
Synonyms: Inflammation of cartilage of pinna
Parent terms: is a Abnormal pinna morphology; is a Chondritis
